# Memory T-cell, Undefined

Organism: Homo sapiens
Source: CellMarker 2.0
Tissue: Undefined
Condition: normal

Marker genes (1):
- S100A4 (S100 calcium binding protein A4): experiment (PMID 32034137)

Papers: Determining sequencing depth in a single-cell RNA-seq experiment. Nature communications 2020 (PMID 32034137)
